microRNA set: TBPL1
Species: Homo sapiens
Database: miEAA, miRTarBase mature

microRNAs (63):
- hsa-miR-761
- hsa-miR-6890-5p
- hsa-miR-4448
- hsa-miR-190a-3p
- hsa-miR-16-5p
- hsa-miR-3115
- hsa-miR-30d-5p
- hsa-miR-30c-5p
- hsa-miR-329-3p
- hsa-miR-5011-5p
- hsa-miR-643
- hsa-miR-3675-5p
- hsa-miR-2681-3p
- hsa-miR-96-3p
- hsa-miR-18b-5p
- hsa-miR-2277-3p
- hsa-miR-30b-5p
- hsa-miR-1303
- hsa-miR-18a-5p
- hsa-miR-24-3p
- hsa-miR-30e-5p
- hsa-miR-580-3p
- hsa-miR-6838-5p
- hsa-miR-497-5p
- hsa-miR-3942-5p
- hsa-miR-362-3p
- hsa-miR-3934-3p
- hsa-miR-8485
- hsa-miR-657
- hsa-miR-424-5p
- hsa-miR-935
- hsa-miR-431-5p
- hsa-miR-3944-5p
- hsa-miR-4735-3p
- hsa-miR-3613-3p
- hsa-miR-107
- hsa-miR-6810-5p
- hsa-miR-6728-3p
- hsa-miR-4703-5p
- hsa-miR-3194-3p
- hsa-miR-8064
- hsa-miR-4652-5p
- hsa-miR-548e-5p
- hsa-miR-15a-5p
- hsa-miR-448
- hsa-miR-4504
- hsa-miR-3619-5p
- hsa-miR-143-5p
- hsa-miR-6083
- hsa-miR-30a-5p
- hsa-miR-542-3p
- hsa-miR-3907
- hsa-miR-1277-5p
- hsa-miR-103a-3p
- hsa-miR-3941
- hsa-miR-195-5p
- hsa-miR-9-5p
- hsa-miR-214-3p
- hsa-miR-15b-5p
- hsa-miR-3144-5p
- hsa-miR-3191-3p
- hsa-miR-603
- hsa-miR-4789-5p
